# FOXS1 (forkhead box S1)

Organism: Homo sapiens
Source: ChEA3, GTEx co-expression library
Content: the 300 genes whose expression follows the factor's most closely across GTEx samples

Co-expressed genes (300):
FOXC2, TBXA2R, C1QTNF2, IGFBP7, FOXC1, SLC25A34-AS1, WTIP, HAUS7, CAVIN3, COL8A2, NTF3, FBLIM1, CCDC3, FMOD, BGN, CRIP1, MFGE8, ASPN, WWP2, LINC00310, FRZB, LINC00670, OGN, CASC18, MSC-AS1,
ECM2, TBX18, ANTXR1, COL14A1, PRDM16, SUSD5, HEY2, PLS3, LTBP1, PRKG1, LINC02398, HCCAT5, COL21A1, AEBP1, ACTA2, COL18A1, SMAD7, CPXM2, CNTN4, NOX4, CRISPLD1, CDH13, KCNA5, PRDM6, OMD,
FOXL1, MRAP2, SCARF2, PPP1R14A, CALHM5, SMIM10, GLIS2, TRABD2B, ZNF362, LDLRAD2, LTBP2, TAGLN, DACT1, NTRK3, ITGA8, MCAM, LINC02544, CPED1, USP35, VCAN, MYO1D, LINC01449, LINC01611, RASL12, SOST,
C1orf54, LETR1, NXPH3, PCDHB7, IER5L, MYH9, EFEMP1, LTBP3, FOXD2-AS1, GLT8D2, IGFBPL1, CMKLR1, LINC01600, ITGB5, CHSY3, TMEM47, GGTA1P, RHBDF1, OLFML2B, SOD3, MYH10, FLNA, CD151, PMEPA1, LDOC1,
ITGA11, RGS5, RRAS, MARVELD1, PCDHB6, ADAMTS10, PCDHB9, ST6GAL2, HTR1B, PDGFA, RNF180, EXT1, ARHGEF17, GPR20, ACAN, LOXL1-AS1, CA5B, FGF13-AS1, FZD1, CCDC102A, GULP1, CSRP2, ITGA10, STK38L, TIMP2,
DACT3, PKD2, PXDC1, CSPG4, ESD, TWSG1, C12orf75, MGP, CRLF1, ZFHX3, SLC22A3, GPC6, HEYL, LGR6, C1QTNF7, TINAGL1, ACTN4, DSTN, HAPLN3, PTGIS, CYB5R3, NOTCH3, IZUMO1R, RSU1, TBX2-AS1,
NHS, JAK2, LINC01450, COL8A1, PCDHB10, HRCT1, NR2F2-AS1, FGF14, GDF7, SMOC2, TPH1, KCNK15, MFAP4, KCTD10, VIM, ITGBL1, LOXL1, MAN2B2, CCN3, SULF1, ADRA2C, ADIRF, PCDHB11, MIR497HG, CLIC4,
HMCN1, FBLN5, LINC01615, PRELP, PCDHB8, SUGCT, HES4, NBEAL1, JAM3, UBE2E2, MEGF6, TNFRSF11B, ADAMTSL3, SACS-AS1, PGF, RCAN2, FOXD2, VAMP4, FTX, IL17B, AMIGO2, FRY, INHBA, JAG1, EFHD1,
KCNK17, C1orf198, ID2, THSD7B, COPZ2, FCHSD2, SBSPON, PLXDC2, RBMS3, STIMATE, TNFSF12, RTL8B, SYDE1, LINC01592, MIR100HG, THBS2, C11orf96, CYP4X1, PDE5A, ATP10A, HCFC1R1, ARHGEF39, VGLL4, ROR1, LINC02523,
FHL5, CNTN4-AS2, SSPN, ROCK1, POGLUT3, MSRB3, NXNL2, ZNF704, CRIM1, ACTA2-AS1, PRRX2, ITGA3, PLSCR4, IRAG1, LINC02269, ANKRD6, MINDY4, HDX, PCDHB12, PODNL1, PTGIR, SPEG, RIMKLB, CRIP2, SORBS3,
WFDC1, IGFBP2, PRSS23, ADAMTS9-AS2, ENDOD1, ELN, LHFPL6, PCDHGA2, LINC01139, CCDC107, CCN5, TMEM92-AS1, PIGK, TLN1, CNNM2, METTL24, PCDH7, KIAA1671, ATL3, GRK5, LINC02181, AEBP2, CCDC190, FILIP1L, SDK1,
C1QTNF8, MAP3K7CL, KLHL26, CAVIN1, TPM2, LURAP1, NGF, CACTIN-AS1, MSC, ERG, ANO1, FZD2, OSR1, HSPG2, FAM180A, CASP12, SPARC, ZNF385D, PDGFC, ENOX2, GLIPR1, SH3RF3, SH3BGRL, KANK1, SELENOM
